# MP_POLYMORPHIC_VENTRICULAR_TACHYCARDIA

Organism: Mus musculus
Source: MSigDB 2026.2.Mm, Mammalian Phenotype Ontology

a type of ventricular tachycardia characterized by beat-to-beat variation in QRS shape and multiple QRS morphologies

Members (6):
- Acadvl (acyl-Coenzyme A dehydrogenase, very long chain)
- Casq2 (calsequestrin 2)
- Gja1 (gap junction protein, alpha 1)
- Hrc (histidine rich calcium binding protein)
- Ryr2 (ryanodine receptor 2, cardiac)
- Scn5a (sodium channel, voltage-gated, type V, alpha)

Exact source: MP:0031710
